GO term: thiamine binding
Species: Homo sapiens
Database: Gene Ontology annotations
Description: Binding to thiamine (vitamin B1), a water soluble vitamin present in fresh vegetables and meats, especially liver.
Identifier: GO:0030975
Synonyms: thiamin binding; vitamin B1 binding
Parent terms: is a vitamin binding; is a cation binding; is a alcohol binding; is a heterocyclic compound binding; is a sulfur compound binding
Aspect: molecular function
Evidence codes: IEA electronic annotation

Genes annotated directly (1):
- TPK1 (thiamin pyrophosphokinase 1): enables, IEA
